Vitis pseudoreticulata: curated Gene Ontology annotations
Source: UniProt-GOA
Evidence codes: IDA direct assay; IMP mutant phenotype

defense response to fungus (biological process, GO:0050832)
- GLOX (Aldehyde oxidase GLOX): involved in, IMP PMID:23090239

extracellular region (cellular component, GO:0005576)
- GLOX: located in, IDA PMID:23090239
